Organism: Homo sapiens
Source: Harmonizome dataset GDSC Cell Line Gene Expression Profiles
Set type: cell line
Association: gene-cell line associations by differential expression of gene across cell lines
Measurement: gene expression by microarray

High expression (140):
- UNC93A (unc-93 homolog A)
- CLCN3 (Cl-/H+ antiporter 3)
- DNAJA3 (DnaJ heat shock protein family (Hsp40) member A3)
- ZNF84 (zinc finger protein 84)
- ACYP2 (acylphosphatase 2)
- HEATR3 (HEAT repeat containing 3)
- TIMM9 (translocase of inner mitochondrial membrane 9)
- BCKDHB (branched chain keto acid dehydrogenase E1 subunit beta)
- PIGL (phosphatidylinositol glycan anchor biosynthesis class L)
- ABCA11P (ATP binding cassette subfamily A member 11, pseudogene)
- ESRRA (estrogen related receptor alpha)
- KLKB1 (kallikrein B1)
- MSH4 (mutS homolog 4)
- GATA6 (GATA binding protein 6)
- ZNF473 (zinc finger protein 473)
- RPS28 (ribosomal protein S28)
- H2AC25 (H2A clustered histone 25)
- LIAS (lipoic acid synthetase)
- SPINK4 (serine peptidase inhibitor Kazal type 4)
- MYH4 (myosin heavy chain 4)
- PIP5K1B (phosphatidylinositol-4-phosphate 5-kinase type 1 beta)
- NSA2 (NSA2 ribosome biogenesis factor)
- SLC6A20 (solute carrier family 6 member 20)
- ZNF10 (zinc finger protein 10)
- UTP14A (UTP14A small subunit processome component)
- HIRA (histone cell cycle regulator)
- TNK1 (tyrosine kinase non receptor 1)
- MUTYH (mutY DNA glycosylase)
- ZNF91 (zinc finger protein 91)
- CAV3 (caveolin 3)
- NHEJ1 (non-homologous end joining factor 1)
- OLA1 (Obg like ATPase 1)
- PCBD1 (pterin-4 alpha-carbinolamine dehydratase 1)
- MIA2 (MIA SH3 domain ER export factor 2)
- EEF1D (eukaryotic translation elongation factor 1 delta)
- EPOR (erythropoietin receptor)
- PRSS3 (serine protease 3)
- TMEM92 (transmembrane protein 92)
- DELE1 (DAP3 binding cell death enhancer 1)
- PUS1 (pseudouridine synthase 1)
- AUP1 (AUP1 lipid droplet regulating VLDL assembly factor)
- BCL2L14 (BCL2 like 14)
- CCT6B (chaperonin containing TCP1 subunit 6B)
- ZNF16 (zinc finger protein 16)
- UST (uronyl 2-sulfotransferase)
- POLR1D (RNA polymerase I and III subunit D)
- ZNF7 (zinc finger protein 7)
- TNNT2 (troponin T2, cardiac type)
- PLAC4 (placenta associated 4)
- ADD3 (adducin 3)
- MTO1 (mitochondrial tRNA translation optimization 1)
- RNF34 (ring finger protein 34)
- CYP2E1 (cytochrome P450 family 2 subfamily E member 1)
- TSPAN3 (tetraspanin 3)
- BCCIP (BRCA2 and CDKN1A interacting protein)
- ERP29 (endoplasmic reticulum protein 29)
- SDHD (succinate dehydrogenase complex subunit D)
- SELENOF (selenoprotein F)
- COX7A2L (cytochrome c oxidase subunit 7A2 like)
- IMPDH2 (inosine monophosphate dehydrogenase 2)
- VDAC2 (voltage dependent anion channel 2)
- LTA4H (leukotriene A4 hydrolase)
- PEX7 (peroxisomal biogenesis factor 7)
- DCP1A (decapping mRNA 1A)
- OSBPL1A (oxysterol binding protein like 1A)
- POF1B (POF1B actin binding protein)
- NUDT4 (nudix hydrolase 4)
- SLCO1B3 (solute carrier organic anion transporter family member 1B3)
- HOXD1 (homeobox D1)
- CTSE (cathepsin E)
- PIWIL1 (piwi like RNA-mediated gene silencing 1)
- BBC3 (BCL2 binding component 3)
- PPP1CC (protein phosphatase 1 catalytic subunit gamma)
- HSD17B2 (hydroxysteroid 17-beta dehydrogenase 2)
- HOXA6 (homeobox A6)
- TAF1D (TATA-box binding protein associated factor, RNA polymerase I subunit D)
- CCDC59 (coiled-coil domain containing 59)
- FCN2 (ficolin 2)
- ANKRA2 (ankyrin repeat family A member 2)
- CHPT1 (choline phosphotransferase 1)
- CCNK (cyclin K)
- TMEM39A (transmembrane protein 39A)
- LIPT1 (lipoyltransferase 1)
- ZNF556 (zinc finger protein 556)
- TFF2 (trefoil factor 2)
- PPA2 (inorganic pyrophosphatase 2)
- PRSS1 (serine protease 1)
- RMDN3 (regulator of microtubule dynamics 3)
- DNAJA4 (DnaJ heat shock protein family (Hsp40) member A4)
- MTERF4 (mitochondrial transcription termination factor 4)
- DLEC1 (DLEC1 cilia and flagella associated protein)
- RAB33B (RAB33B, member RAS oncogene family)
- SLC35A3 (solute carrier family 35 member A3)
- BAG1 (BAG cochaperone 1)
- ZNF232 (zinc finger protein 232)
- SIRT2 (sirtuin 2)
- NTRK1 (neurotrophic receptor tyrosine kinase 1)
- MPC1 (mitochondrial pyruvate carrier 1)
- OXSM (3-oxoacyl-ACP synthase, mitochondrial)
- CLK1 (CDC like kinase 1)
- AHCY (adenosylhomocysteinase)
- EIF2B1 (eukaryotic translation initiation factor 2B subunit alpha)
- SPR (sepiapterin reductase)
- RCC1 (regulator of chromosome condensation 1)
- MTIF2 (mitochondrial translational initiation factor 2)
- PRSS3P2 (PRSS3 pseudogene 2)
- ZNF432 (zinc finger protein 432)
- RAB3IL1 (RAB3A interacting protein like 1)
- ZKSCAN3 (zinc finger with KRAB and SCAN domains 3)
- SNHG3 (small nucleolar RNA host gene 3)
- RIOK3 (RIO kinase 3)
- PPA1 (inorganic pyrophosphatase 1)
- EIF4B (eukaryotic translation initiation factor 4B)
- E2F4 (E2F transcription factor 4)
- PARP4 (poly(ADP-ribose) polymerase family member 4)
- SLK (STE20 like kinase)
- SPATA7 (spermatogenesis associated 7)
- ZNF140 (zinc finger protein 140)
- PCDHGB5 (protocadherin gamma subfamily B, 5)
- EEF1B2 (eukaryotic translation elongation factor 1 beta 2)
- UNC13B (unc-13 homolog B)
- ACAA1 (acetyl-CoA acyltransferase 1)
- LHB (luteinizing hormone subunit beta)
- NEBL (nebulette)
- RPP14 (ribonuclease P/MRP subunit p14)
- PPARG (peroxisome proliferator activated receptor gamma)
- ACVR2A (activin A receptor type 2A)
- TST (thiosulfate sulfurtransferase)
- ZNF230 (zinc finger protein 230)
- MKKS (MKKS centrosomal shuttling protein)
- PIK3C2B (phosphatidylinositol-4-phosphate 3-kinase catalytic subunit type 2 beta)
- TMC7 (transmembrane channel like 7)
- KLF4 (KLF transcription factor 4)
- TMEM9B (TMEM9 domain family member B)
- OR5I1 (olfactory receptor family 5 subfamily I member 1)
- SLC25A38 (solute carrier family 25 member 38)
- PMS1 (PMS1 homolog 1, mismatch repair system component)
- ATP11B (ATPase phospholipid transporting 11B (putative))
- RRP8 (ribosomal RNA processing 8)
- CALB1 (calbindin 1)

Low expression (155):
RDX, HLTF, CEP97, OBSL1, MARCHF6, PKIG, LRRTM4, KIF18A, ZNF274, SMARCD1, VASH2, H4C1, PTPRO, CDK16, STS, RAD54L2, PLEKHO2, EHD3, SNRPN, OPCML, MAP7D1, CTSL, AMDHD2, CPM, PAX2,
SLC5A3, PSMB4, ABCF1, FCHSD2, KRABD4, TBC1D19, IGF2R, LIG3, G6PD, PLEK, E2F3, CCDC102B, NDUFC2, NDUFS6, TP53TG1, FYB1, BCKDK, TFDP2, UBA1, ZNF350, LGALS1, BMP6, CDH6, TWSG1, ALPK1,
PCLO, GRINA, KAT7, CUL7, RPP30, EXOC2, LMBR1L, TYW2, ITGB7, SMC2, MNS1, PACS1, EXOC3, IFNA2, SMAP1, TCEA2, MTHFR, HAUS2, HMGXB4, SEPTIN7, LSP1, PTHLH, VPS26C, TRAF6, CXCL13,
SDHC, FRMD4A, BRD9, ZKSCAN4, ARHGEF26, TSKS, CARHSP1, EVL, GATA4, NDUFS5, PUDP, ENTPD1, RTEL1, PAOX, LARP6, APOF, RBBP5, MLH1, FAM117A, CAMKK2, MACF1, LEFTY2, MX2, MAGED1, MAP9,
LCP2, UBTF, ITGA5, ZER1, MEF2D, CCL2, LRP3, NUDT3, PLTP, PMF1, IL1A, MYLK, NLGN1, GGCX, CHRNA9, FOXM1, FAM20B, HSPA2, VASH1, ST3GAL6, EPB41, ABCB8, TARDBP, GNG11, TCHH,
MSC, SCGB2A2, ZNF141, RORA, COMMD4, LDB1, NEIL3, NSMCE2, PDE4A, MT1F, OSBP2, RANBP9, MAP1B, PSMD2, UGCG, TPM2, ATP5PF, EPM2AIP1, KYAT1, HTR2A, NRBP1, ARMCX3, RYR2, POLH, BMPR2,
OGFRL1, EDNRA, MTRR, IL17A, NINJ1

Gene list: KM12
Human colon carcinoma cell line. (BRENDA Tissue and Enzyme Source Ontology, BTO_0003172)
